# small intestine carcinoma

Organism: Homo sapiens
Source: Harmonizome dataset DISEASES Text-mining Gene-Disease Association Evidence Scores
Set type: disease
Association: gene-disease associations from automated text-mining of biomedical literature
Measurement: association by text-mining

A small intestine cancer that develops from epithelial cells and is located_in the small intestine. (Human Disease Ontology, DOID_4907)

Genes (45):
MSH6, MLH1, MSH2, S100A14, CPS1, SEC63, MUC6, PMS2, HAT1, CTNNB1, MUC5B, ACVR2A, AIM2, NRAS, CDX2, KRAS, MUC2, TP53, HRAS, TGFBR2, FSCN3, MSH3, FSCN2, CA8, MUC1,
KRT20, FSCN1, S100A4, KRT7, UGT1A6, WRN, KMT2A, CA9, CDH1, DPYD, NOTCH3, UGT1A1, PTEN, IDH2, NOTCH4, SMAD4, ODC1, IDH1, CYP2E1, ZNF135
